Gene list: Breast Neoplasms (part 2 of 3)
Species: Homo sapiens
Database: Harmonizome dataset CTD Gene-Disease Associations
Link: http://ctdbase.org/detail.go?type=disease&acc=MESH:D001943
Set type: disease
Association: gene-disease associations by manual literature curation
Measurement: association by literature curation

Genes, continued:
GCHFR, LY96, FSHR, CCN3, GSK3A, IFI27, TPP1, MYL9, GPT2, PTMS, SRSF5, THBS2, RPL23, MMP10, CBX6, CHAC2, ENTREP1, PTGR1, LSS, CCL7, HNRNPAB, COX6C, SLC47A1, PGM3, FNDC3B,
VAMP8, PDLIM2, PAK2, PSME4, RBMS1, ITGA10, BIRC7, KCNN4, LAMP2, TBXAS1, DLD, ALOX5, FBP1, ANXA4, PDIA4, HSD17B6, PFKM, MT1H, PBX1, MIR150, TICAM2, TMSB15A, XPO5, CDK10, CNBP,
SEC14L1, HLTF, CREB5, CD3G, NEAT1, PEMT, MOCOS, DIO1, TRADD, ST6GAL1, EEF1G, IER2, PAICS, SLC12A4, CD53, DHX9, REEP6, AGPAT3, PRKCI, ZYX, DLK1, HJURP, CFTR, IDH2, FGF21,
DENND2B, CSRNP2, SLC24A3, MT1M, SPIN4, HSPBAP1, SAXO6, AGXT, STOM, HNMT, SERINC3, SGMS1, SLIT2, KIF22, ATP5MC1, THRA, CD83, EIF2S1, EPHA2, CLIC4, TCP1, CYB561D1, WIPI1, ADORA2B, CDC37,
PIDD1, MALT1, TIMP4, CTNND2, MFN2, AGPAT2, CCDC80, PLXDC2, SCG2, FRMD6, MBD2, GPM6B, VASN, VNN1, EXOSC2, SPTLC2, IL2RG, WWTR1, SLC26A2, ACOT7, CDC7, FGG, ITGAX, DCK, MRAS,
SLC13A3, ANKRD12, PSMA2, FBXO11, EPB41L2, HOOK1, DOK1, PDS5B, YWHAZ, UGDH, SIPA1L2, TSPAN13, MND1, HCLS1, SCRN1, OAZ2, EHF, HLA-E, JMY, SH3YL1, PRKX, B3GNT5, GDE1, ASB13, ADAMTS2,
NETO2, RNF213, SLC25A11, SSBP2, FKBP3, GCNT3, FLRT2, ABCB6, PKIA, PPFIBP1, GALNT10, JAM2, GALNT3, FOXJ1, MAGED2, FCGRT, TENT5C, GCAT, FGFBP1, EHMT2, NCOA4, PLAA, RPA1, GGH, MTHFD1L,
FGL1, CD274, CLIP1, SLC23A2, KPNB1, ILK, PDPK1, PDE4D, PLTP, SLC18A2, CYP8B1, ATF6, CBS, THRSP, OXT, TMSB10, DCXR, HMBS, ENTPD5, CAST, PXN, RHOC, TRAF6, CEP55, DIO3,
GNRHR, F8, SCRIB, PDP1, TMEM37, RNASEH2A, ANP32E, CSF2RB, RPS6KA2, PSIP1, RHOQ, SLCO3A1, RPS15, PPP1CB, IQGAP1, CYC1, AMIGO2, RAP1GAP, CPM, AOC3, COL5A3, EFEMP2, UROD, LGR5, AIFM2,
ARHGAP5, LACTB2, FAM162A, SLC66A3, PCDH18, SKI, METRN, SLC13A5, ARHGAP24, WWC1, MDFIC, COXFA4, MARCHF3, OSR2, GRHL3, SOX3, SRSF7, PEX3, BICD1, LRR1, ADI1, DDX18, FOSB, BHMT, PTK2B,
ALOX5AP, FOLR1, LHCGR, CFH, PDK2, PCSK5, SPDL1, PENK, VHL, SLC39A4, ENPP1, CRYZ, EIF4A1, MRPS6, HCK, UBE2L6, FBXO30, RORC, ABHD2, TACSTD2, IQGAP2, CDC42EP3, RIN2, JAK3, NAP1L1,
COMTD1, TRPM4, CDC27, SLC22A4, SYNGR1, RAPH1, MSI2, PDLIM5, FGD4, IL12RB1, LRBA, VIP, IFRD2, RAB3B, CAVIN1, TGFBR1, PSMB2, SCAF11, MPZL2, GABRP, TAF9, SNN, PCF11, TMEM45B, ANXA8,
APLP1, SP4, SSTR2, CLEC11A, SLC16A4, RAB11B, ST6GALNAC2, RETN, MVD, LTA, HOXA11, WDR19, CHST11, RAB40B, LDLRAD4, NDUFB7, MRPL20, MYEF2, AP1M2, GLYAT, MALL, FAR2, RAB38, CSGALNACT1, LRP8,
HDAC3, IREB2, CACYBP, CBLB, DDR1, ACTC1, NEDD4L, IDH1, NKAIN1, HLA-F, CEP128, PLA2G10, TNFRSF1B, ADAM19, CLMN, NFYA, LYZ, IP6K2, DLX5, MAPKAPK3, MAP3K12, DNAJB6, PRPS1, TRA2A, CPNE8,
NRN1, PCCA, TIA1, LINC00312, SDK1, CAMK2A, S100B, PPP1R12A, UNC5B, IFIH1, MAPK13, AK3, FUT8, SFXN1, DICER1, ST13, RPL10, BAZ1A, KNG1, ALG2, SMYD3, TCF21, RNASE1, RTP4, ETV1,
LFNG, TFB1M, TAOK3, MADD, ZCCHC2, MBNL3, MYH14, NAIP, SIVA1, KAT6B, APH1B, NR0B2, MYD88, TRPV1, FKBP11, RGS5, GLO1, FHIT, H1-0, ECHS1, FGF9, ACOT2, ADCY6, EPHA1, MYOD1,
EIF3C, BTF3, XPO1, NDUFA5, CDC42BPA, FRMD4A, HDAC8, CLIC6, HSPB2, FERMT1, COX11, NDUFA9, LILRB3, OTULINL, RUNDC3B, XPNPEP2, OAS3, PRR16, MIS18BP1, ST6GALNAC5, CNR1, PECR, RPA2, SLC7A7, TWIST1,
MEF2A, RAB14, ITGA4, TST, NTRK1, HAGH, NAV3, RHBDF1, MPRIP, IDS, NEBL, LMOD1, FGD6, MMD2, TMPRSS3, ASPNAT, EAF2, SLK, SLC4A7, F12, S100A13, BRD2, AVPI1, RUNX1T1, SULT1C2,
RALA, CD3D, TRAF3, PLP1, ZWILCH, TACC1, ANKRD10, MYBL1, COX7B, ST3GAL6, PNPLA8, YAP1, NPC1, HSD17B12, ACADS, CCL8, ERBB4, TBL1XR1, CASP10, ATP2B4, MASP1, NFIC, PRSS8, KRT10, DGAT1,
PSMA1, MYO1B, AKR1D1, C5, AKR1B10, LSM6, MRPL16, HNRNPM, HSPG2, PSPC1, GREM2, CENPQ, CELA1, PKN2, LMO2, SEPTIN6, PRRG4, PRR11, PPM1K, TRIM38, CCL11, A2M, AFG2A, TMEM156, ZNF467,
MIR25, ARC, DECR1, KDM1A, BEX2, WDR4, SAMHD1, TRIM22, CD302, GPRC5C, NUMA1, BORA, SGO2, PNISR, DSG2, ATP8A1, ATP5MG, FAR1, MORF4L2, PTPRN2, TBC1D8, AHCY, IRAK1, CCR7, NPY1R,
LPO, IFITM3, NAB2, IFNGR2, GM2A, KNTC1, COCH, PFN1, FLOT1, CENPK, NUDT4, NDRG4, PIGR, HIVEP2, NGEF, RPL10A, MAP3K14, NTF3, BDKRB2, MYH6, ITGB5, ERCC4, CLK1, POLB, AKAP9,
RMI2, SKA2, MIR15B, ZNF367, HYLS1, APOL1, CENPO, S100A2, VWA5A, SERPINA1, DKC1, CAV2, UBB, PGM1, FLNB, HIGD1A, SLC39A10, RPLP0, GINS1, CCNL1, SUCLG1, ITGA1, FKBP1B, APOC2, UBE2L3,
PPP1R3B, RARRES2, MYL2, TRPV2, NDUFA7, HMGCL, ADAMTS5, MERTK, MBD1, ESM1, TLR1, RRBP1, LAD1, CENPL, GYS1, PRPF40A, HLA-DRA, ARHGAP10, COMMD3, BCAM, NIN, GJC1, SRSF11, ITGB7, CD58,
CBX4, FAM20C, SH3BGRL, CSPG4, PDGFRL, DNAJB2, MMP15, SESN3, NMU, GABPA, RAB23, WNT3A, PARP2, SLC35D1, RIPK4, CMA1, USP3, SDHA, F7, ZNF32, SPRR2B, PEBP1, ERCC2, CES3, HNF1A,
SERPING1, LAMB1, CHAF1A, SYP, CHRNA4, DLX2, ACADSB, SSR3, NAV2, MEST, DDX21, NRTN, SQOR, CRY1, SPC24, PSPH, PSMB9, PSMB4, RARG, MTTP, PTPRC, ATP5F1C, NMI, CCAR1, ARHGAP22,
PAFAH1B3, UQCRB, JDP2, CRIM1, SLC39A1, RBBP7, SEMA3B, ASRGL1, CYB561D2, RASL10A, IL6R, PLCD3, ATRNL1, NEDD8, TDP1, STK38L, CLIC3, ZKSCAN1, TENM2, CHD1L, SHB, SNRNP25, ELMO1, AIG1, TRIM13,
CDK5RAP2, SAC3D1, GINS3, DDIAS, MTF2, AMACR, GRPEL1, IL2RB, ATP1B3, MSN, GDA, METAP2, KLHL9, IGDCC4, GPR176, TET1, GPAA1, TDRD3, PKNOX2, PPP4C, MTMR11, TMEM40, PPP1R1B, NEFH, ALDH1B1,
ABCB4, CAVIN2, SLC22A6, RABGAP1L, RIDA, CDH3, ORC1, SAA2, F11R, CSTB, LCAT, GATA6, ADORA2A, CEL, EIF4A2, USP9X, MSRA, SPRED2, UBE3A, KCNK2, KPNA3, MST1, FGF18, PMS2, MAP3K4,
NPTX2, ZMYND8, CREBRF, TEK, CGB3, INHBE, IL2RA, APOA4, MPC2, TSPAN12, AMMECR1, P2RX5, NANOG, SCX, ITM2C, ITM2A, PRKD3, PTGES3, EI24, HACL1, TCF3, PLCE1, MANF, SLC22A9, RNF34,
ATP2A1, DPYSL3, UBE2B, PLP2, TJP2, ECHDC3, SFXN3, COL16A1, LMO7, AZGP1, TMTC1, DNER, SRSF3, CGREF1, TOX, PRKACA, MED1, SPON2, PNP, PTMA, LIPE, GATA4, FGFR3, AGTR1, UBAC1,
ACTR1A, BCAS1, NLRP12, TAF5L, AP3S1, PITX1, LARP4B, KLRK1, NSMAF, RHBDL2, INPP1, ABTB2, KCNK5, ATP5MF, TDRD7, WNT11, LY6D, ELOVL1, ZC3HAV1, CDV3, UPK1A, MIR638, GPN3, CAMTA2, HOXD9,
TIGD2, ANKRD13C-DT, ZNF385B, FUT3, SYTL1, NUP62CL, GLUD2, SETDB2, VGF, PPAT, CREG1, ATP5IF1, MMUT, NNMT, FXYD5, PPP3R1, VAT1, NFATC3, PPP2R2B, TP63, SLC25A25, VCP, ZFP36L2, TNNI3, SIK1,
SERPINA7, IFNGR1, SPRY2, DLGAP4, EPHA7, AVIL, BUB3, OS9, ME2, SYTL2, CELSR1, NCKAP1, S100A3, MTA1, NDUFA1, PEX13, OSBPL3, UGT2A3, B4GALT6, PHLDB2, PHTF2, CAPN6, RNF144B, MAFG, PML,
NFATC4, CSRNP1, MIR34A, EDNRA, MPZL1, SULT2B1, BAG2, PUS1, PLA2G1B, ZFAND5, SFXN2, DCBLD2, RTKN, NNAT, TAF9B, MYO5B, CFI, RACK1, CIDEC, PAFAH1B1, SLC37A4, PHEX, SRSF2, PRF1, MAPK11,
PAPPA, MFAP4, TRAP1, PLCB4, MPHOSPH9, SPATA18, TFAP4, FOXF2, CEMIP, SCFD2, RGS13, SETMAR, CREB3, MAP4K3, DDX27, USP53, SCAPER, RCHY1, SLC26A3, SNRPE, EID3, PRR15, MCUB, CLDN15, PI4KB,
CES2, GAST, SORD, RTN4, KIFC1, PDE4DIP, MITF, GCNT1, TMC5, PPA2, HERC5, BCO1, KPNA1, NDUFB6, FBLIM1, ERMP1, BACE2, PPP2R5A, STXBP6, GPHN, GOLM1, GCA, SEC61A1, LGMN, SERPINA6,
RPL7, ENG, COL8A1, FDX1, MTHFD1, MSX1, GZMA, RPS3, SLC25A33, MAP7, CTBP2, IL13RA2, CDC14B, TCF12, NPL, TUFT1, NDUFA3, SLBP, ACVR1C, HIBCH, KLF11, RAI14, RAD18, CHST7, SAFB,
MRPS27, CCDC138, UPK3A, FRMD3, COXFA4L3, ABAT, KCNMA1, ALDOB, BCLAF1, GRIA1, FDXR, ADK, USP2, ACSS2, PLD2, DSP, GNA13, ABHD4, MPG, LRG1, ST3GAL5, BHLHE41, MAT2A, MDH1, CYB5R3,
DONSON, RASL11A, PKIG, POLR3B, LLGL2, TMCC3, GNPTAB, SPTLC3, RASEF, TEX30, DBNDD2, MICB, MICA, NKD2, HACD4, MIR20B, RAB2A, FMN2, ARFGAP2, RAB11FIP1, TMEM38B, BNC2, ZBTB35, EDARADD, NUCKS1,
SLC25A30, DNAJC12, CALCRL, CD34, TAX1BP3, ADRM1, DYNC1H1, KLF12, RALGDS, PRKCQ, BMI1, TPP2, FLRT3, WWP1, NECTIN1, THYN1, GP1BB, TMEM45A, LRIG3, MYL6, LARP6, UBA7, XCL1, GFOD1, METRNL,
RNF14, SCARA5, RRAGC, MAX, SLC45A3, COPE, SPATA20, ELOVL7, RAD17, ORM2, PRKAR2B, RIPK1, NAT8, CH25H, ACAA1, GK, CSNK1D, FBLN5, CORO1A, CMBL, ALOX12, CLDN5, VEGFD, CDK7, PSMB3,
FKBP1A, PCSK9, FAT1, P2RX7, PRKAA2, DAG1, ITGB8, ABHD5, STARD4, ACAN, GALM, TRAF5, SIRT2, CAMP, GJA4, TARS1, CRYM, HINT1, POLR2A, TNIK, ACAT1, HADHA, GRIN3B, TSPAN31, ZNF165,
SLC44A5, TRIM47, KCNE4, PPP2R3C, TRIL, AOPEP, TMEM144, OLAH, PRR7, APOBEC3C, CEACAM6, CAPN9, LYAR, SLC17A5, ABI1, AGPS, CHSY1, MANEA, IPO4, UAP1, DIDO1, GALNT7, EPSTI1, GALR2, PFDN5,
CA4, PATJ, HOMER2, COBL, AGTRAP, MYCBP, RRAGD, BBS4, PTP4A3, RFWD3, CHST3, ST7, EEIG2, DYNLT3, EED, TP53I11, MRM3, RBKS, ANKH, EXOC4, GOLIM4, VRK2, TMEM177, STAM2, E2F4,
LRP10, PNLIPRP1, CALM2, PDX1, GRK5, CCNC, ELL2, ETFB, TIMELESS, ELAVL1, SMAD1, GRIA2, CSRP1, GATA2, PLCG1, SORBS2, SHANK2, VSNL1, NEK6, CD82, PSMA7, LGALS2, ITGB3BP, S100A1, COX6B1,
MAG, CYP39A1, ACTN1, TG, MMP8, IL10RA, HRK, FBN2, DNAJA2, IVD, MYH9, PLG, MEF2C, PSMB1, NRAS, PLAGL1, DOCK9, SALL1, AQP5, PSMD7, PKD2, PALMD, PDCD2, KMO, RHBDF2,
NFE2, GPRC5B, NPR2, FARS2, JCHAIN, CIT, EIF4G3, PDLIM4, CYB5R1, FA2H, ICA1, SUB1, SMARCA5, ACP1, KCNAB1, HTRA3, AHCYL1, CYS1, FRAT2, SSPOP, PLCH1, HES4, ISM1, TMEM120B, HAVCR1,
BEX4, CD27, ATP10D, CTSA, EMX2, KLHL5, SEH1L, MBOAT1, AMFR, PNMT, TNFRSF10D, CLN3, EYA2, CHDH, TIMM8A, LGI1, SMURF1, MED14, PTPRM, FPGS, DUSP13B, ITSN1, DNAJA4, UBE2H, H1-10,
IFITM2, SLC41A2, RPL22, BCL2L12, HERC6, ANKMY2, ZNF148, POU2AF1, CAMK2B, MIR93, ZC3H3, NUP133, SYTL4, PSTPIP1, NUDT18, REG4, SAA1, BDKRB1, INCENP, RRAS2, TAGLN2, CS, ADRB1, EOMES, ACSS1,
SLC38A1, SEL1L, NDUFA13, RPIA, AP1S2, UQCRH, ALDH8A1, BSPRY, RBM5, EML4, DEGS1, DPEP1, PKP4, RBPJ, STAU2, SNRPB, RPS14, CIDEB, AP1G1, OGDH, ASAH1, TGM1, BACE1, ALOX15, AVPR1A,
RGS3, JMJD6, CRYL1, NME2, DUSP14, CELF2, LMAN1, RETSAT, CHORDC1, SUMO1, KCND2, PLN, ZCCHC24, HOXA9, WDR3, DNA2, APLNR, TIGAR, ACAD11, MYBPH, KAZN, CD84, THEM6, MAP4K1, MSRB3,
NDUFB4, MLF1, SMIM3, KCNMB4, DENND5A, PRMT7, CD5, AKAP8, MRPL4, IL27RA, ORC6, CABYR, ABHD12, RPL26, RSU1, CA3, IL3, LRP2, ANP32A, PRDX4, KMT2A, TES, GLA, MIR663A, PTTG3P,
PABPC3, RASA3, JARID2, ZFPM1, NEK4, GABPB1, CKAP2L, TCF7, ST8SIA4, IDH3B, EML2, EHD4, BNIP2, SUCLA2, IQGAP3, SEPHS1, RLIM, PARVA, JPT1, RPL5, UBE2D3, PTBP1, C1R, GNG11, ARHGAP11A,
NUDT7, NPPC, KDM3A, GAS7, MSX2, PPP2R2A, EPB41L1, DENND2C, LRRC1, DUOX1, EFCAB7, TMEM54, EVC, LOXL4, ADH6, ADAMTSL4, RAB1B, RNF113A, SEMA3F, NUB1, YTHDF3, STX16, VGLL4, MRTFA, PAH,
PPP2CA, SIGIRR, SNHG7, ALPK3, A4GALT, FBXO25, ZNF608, PHYH, IVL, FGA, MPHOSPH6, MCCC1, TEAD4, TMEM50B, AP3M2, IRAG2, TCEA2, PEG10, GNG4, TRRAP, PFAS, CD22, CENPW, ARHGEF28, SPN,
PARM1, IARS1, TTC39B, GRHL1, SRP9, DYSF, PAFAH2, PES1, ZMYM3, FMO4, TGIF2, SELENOK, CDH17, ACY1, LTA4H, NOG, ATP5F1D, MSLN, DAXX, H4C16, UGP2, NPR1, PIK3CG, PNPLA3, GRIA3,
BMP6, ADCY9, MEIS2, QPCT, RAD54B, PTPN21, BMPER, ARHGAP26, TBK1, ROR1, KPNA4, REEP5, SDHC, CLCF1, MYO10, RNF4, TMEM140, CD163, PAPOLA, ANXA6, AHSG, BCAR1, EIF2AK2, HMOX2, SMAD4,
PAX6, CRAT, PYCARD, PLOD3, NSD2, HAND2, CFDP1, MIR15A, ADAM9, MCTS1, ITGBL1, ATP5PD, TAF5, ADM2, SVIL, SMG1, ZNF395, OGFOD1, HOXB2, NABP1, NOL6, HUWE1, ZFYVE1, KLF15, RBM34,
MEOX2, FAM171A1, SPARCL1, ARMC10, TMEM117, RPL29, MSMB, SKA1, DNAJC10, CSF2RA, CDCA7L, MFN1, KLHL21, VIPR1, POLR1B, FNBP1L, CHRNB1, GNAT1, TUBB4B, ZDHHC2, PTER, COX7A1, FRMD4B, CD70, SH3BP5,
BCL11A, H3-3B, JUP, PSMC2, ITGAE, PLCD4, INSM1, NTN4, HS6ST2, OAZ1, S100A14, VIL1, EFHC1, BAG6, SLC25A24, AMPD2, CD3E, MASTL, ECHDC2, TCEAL8, MAD1L1, BIRC6, PMPCB, RPS18, RAB15,
MEOX1, SMC6, KIFAP3, GPCPD1, BZW2, EFNB3, DDAH1, LIPC, GUCY1A1, SCP2, MIR17, WDR54, HAUS1, NHLRC3, LENG8, C21orf91, FBP2, CTTN, RHEB, PNOC, BMF, FNBP1, REN, KRT1, P2RY2,
ATG5, FAM234B, C4orf46, RBM25, EFHD2, PKIB, CHN2, IER5L, LPP, PITX2, ANK1, BCAT2, TNFRSF8, ABCF2, MCCC2, MPST, PLEKHA6, GPM6A, HEXD, KHNYN, ABCC11, SLC7A14, NGFR, LRRN1, ZNF652,
GPC6, CD247, IGSF3, RFLNB, POLR3G, PRSS1, CERS6, MAN1A1, CNPY2, MATN3, H3C4, GABPB2, MGAT3, CBFA2T3, WRN, MAP4K2, SLFN5, RAB25, SH3BGRL2, MED27, LCMT2, CHRD, SMCHD1, GDF3, GGTA1P,
ZMYM2, ZMYM6, AHNAK2, PHACTR2, FANCL, TCEAL9, NIF3L1, XIST, HNRNPC, ARPC4, GIT2, APCDD1, TPH1, ARSA, WASF2, CRLS1, PARP9, TMEM14A, ZSWIM6, CERT1, PLEK2, PSMB6, SLCO2B1, HDAC5, ASL,
GYS2, EIF4G2, AGTR2, CAPRIN1, RPS2, NCOR2, HSPA6, CTSE, ENTPD1, WDR1, CKAP4, STBD1, PRRX1, GALNT1, CENPM, SPAG9, TUBG1, LGALS7, DTNA, TJP3, PPP1R1A, ADAMTS9, NCALD, RIT1, TOR3A,
SNRK, PDXK, NPR3, PSMC4, TLR3, TGFB1I1, RDX, CYP2F1, HSPB6, STAT4, CCK, SPART, SLN, H1-5, GDPD5, AMOTL2, TMCC1, WNT2B, KCNJ16, MXD4, AGPAT4, CCNO, TLN1, EIF1AX, ERC2,
TOR1B, WLS, ACIN1, SLC30A7, SNRPA1, RYBP, TINAGL1, TRIAP1, QPRT, MIR122, ACSL4, POLDIP2, TAFA5, GRSF1, BMERB1, LEFTY2, IRS4, MYT1L, TXLNA, POLR2B, SF3A2, CCDC126, MAN2C1, KYAT3, PPP1R14C,
ISLR, MANSC1, PAQR8, IGSF11, LCP2, CIB1, EGLN2, GTF2A2, AOC1, SETD6, EIF1AY, MOGAT2, HAUS4, RHOF, SMARCAL1, ELF2, SLC4A11, ATP6AP1, IL15RA, PTPRH, SIN3A, MRPL30, THOC1, CRYBG1, HSPA12A,
STUB1, ITGA2B, MRPL12, NMT2, KRT13, ENDOD1, NOP58, CYP2J2, DHRS9, PMVK, POLQ, RAB20, TNNI2, RPS15A, IRF8, PEA15, CALU, PDHB, AQP7, OGA, DLG1, EIF3B, MAP3K7, CRIP1, RBBP6,
CARS1, NDUFS1, AQP4, MUC5AC, VPS13A, ARL3, AEBP1, ADSS1, ATOSA, H2AZ2, PRPF8, RPRM, BAG4, FZD8, ATP6V1C1, SBK1, PFKFB2, SETD5, IGF2BP3, CAMK1D, CIITA, FABP6, AFAP1, SUV39H1, EHD2,
HEATR1, PTPRA, PPM1G, RPS27A, RPL28, CLCN3, HAO2, GCG, PLAC8, ARHGAP29, CASK, DYRK2, OGN, PAX8, LHFPL6, MAPRE1, PKD2L1, LIN9, PC, APCS, ADORA1, HOXA13, NUP107, OSTM1, VAV1,
UPF1, BCOR, NEDD1, SNAPC1, MYF5, RND2, LPAR6, HNRNPH2, UGGT2, PPP2R3A, SUSD3, SLC26A11, CLPTM1, ELMO2, MNT, TRIM36, INPPL1, LIPH, NEK1, USP25, SRPX2, RBBP9, DMXL2, GABARAPL2, CSN2,
OPN3, RNF144A, TOR1AIP1, CYP4F3, GPX8, BRAF, PDHA1, ALDH5A1, INHA, FLCN, TTC3, DLAT, MBL2, LIPG, SMAGP, GLMN, ANGPTL7, XPO4, OSBPL11, TSEN15, PAX5, OSGEP, TNPO2, MCRIP2, TDG,
GPC3, AP1S1, RANGAP1, SLC6A12, EDN2, CUX1, FOXP2, SDHB, TPR, UTRN, TAF1D, MEX3B, RAB3D, GPC4, SLC38A3, CPA1, MUC4, SERPINA5, CASP8AP2, ONECUT1, MT1L, ATL2, GHRH, MYL7, PEG3,
LGALS4, RHPN2, DOCK4, AGTPBP1, PCOLCE2, P2RY6, CUL1, PGLYRP1, WIPF1, SOCS5, FRK, TSPAN5, SEM1, AZIN1, GRB14, PSMB10, CHAF1B, SMARCA4, PSMC5, KATNIP, C14orf132, SPRR2E, NGLY1, HPGDS, PRUNE2,
SYNPO2, SMIM14, MAP3K20, CAMTA1, HILPDA, APBA3, CCDC6, FBXL5, PTPN3, PRUNE1, ERP27, RHBG, TMX4, SLC51B, RALB, DKK2, ZFX, MLF2, TBC1D8B, CACNB2, H2BC8, SEC13, CHGA, VEZF1, NUDT1,
FRMD8, NRAP, KRT20, SLC35G1, BTK, ANKRD22, HLF, DYNC2I2, LTBP3, LRP11, S1PR5, MIA, ANKRD28, SLC12A3, STK24, PPM1H, GINS4, RBMS3, SH3BP4, SPRR2A, PHIP, MDC1, SLA, SNRPD1, PPAN,
CTRB1, PRTN3, SLCO1A2, EXOSC4, RPL37, CTPS2, WSB2, TSC22D2, CUL4A, NEO1, MEG3, ARID2, TMOD1, PON2, KCNN2, PSMA5, ASPA, GAMT, CA9, FHOD3, PCSK7, CTSV, KCNT2, HOGA1, CNOT12,
AAMDC, SECISBP2L, WDR76, OMA1, GRIK4, ACAP2, FBXL12, TMC6, RNF2, NUDT15, NDUFA8, HBS1L, CEP152, ISG20L2, PLEKHG2, DPF3, GTF2E2, WDSUB1, BNC1, RGN, PPP3CB, AEN, PLEKHF1, CHRNA2, TSLP,
MID1IP1, MARCKSL1, SLC15A2, SUCLG2, HS6ST3, DCAF4, ROM1, VWC2, PRXL2B, UBTD1, PADI1, PNMA2, CCDC15, VKORC1, PTN, CYP51A1, ALPP, TMEM163, TIAL1, DNPH1, CLYBL, TROAP, CSF3R, REV1, FGF13,
GEMIN4, EPS15, SLC44A1, RUVBL1, ARRDC4, STK4, EHD3, MAGEA6, CD200, SIX1, RPS16, TLE1, IRF2, PIK3CB, PCCB, FAIM, MAGEA12, ASTN2, GAS2L1, CDC42EP1, MARK1, RICTOR, WBP4, ICMT, TMEM107,
ZP3, ARHGAP45, TULP3, ATP6V0B, ATP6V0D1, MMP17, DDX50, CCDC90B, FCGR3A, NDUFB5, MTHFD2L, ABCA3, API5, CDC73, NMNAT1, IGHM, RAB21, SHISA5, SENP6, PRMT3, ENPP5, MTMR7, PIK3AP1, ATP5PB, ELOA,
SLC2A6, HBG1, SLC25A37, PDGFC, PSMD4, APOM, CX3CR1, RDH11, SPRY4, NTRK3, SMARCA2, PPM1B, ADORA3, AXIN2, PVALB, PTGER1, PSME1, TXN2, WIF1, TRAIP, FERMT2, SPRED1, SH3GLB1, WNT7A, YRDC,
ZBP1, BCL6B, UBFD1, KRT4, PRP4K, GMDS, CELSR2, AHSA1, GRIK2, INPP5A, NPTX1, TACC2, SP7, TNFSF13, SACK1D, PALM2AKAP2, SEC63, CHST6, ART5, MPDU1, CHMP4C, RILPL1, AFF3, DOCK5, SCUBE2,
TMEM64, EDF1, MIR34B, KDM7A, GAL3ST1, TTYH2, ARFGEF3, PRR15L, MSTN, SCLT1, NUDT21, FAM81A, CYBRD1, MPP2, RAB26, KAT5, MFSD6, FMN1, HAUS8, SLC39A3, COA7, CCDC85A, SLC30A9, HEATR3, CD7,
CFHR1, MAPKAP1, ZBTB22, HS2ST1, OTUD5, PUS10, MB, SLC34A2, MAFK, GABBR2, ADRA1B, KCNK1, DMAC2L, SCGB1A1, FZD4, DDX5, IL10RB, CRELD2, ARHGEF7, COX7C, IRF6, SEPHS2, EFNB1, ABI2, SLC7A6,
SIPA1L1, PPA1, KRIT1, EPHA3, RASGRP2, CEBPZ, MRPS12, MCM8, MYL12A, RAB8A, CLCA2, SLC25A29, LHX6, HIRIP3, KDM5A, PBX3, CHD1, SPRR1B, SART1, LRRC8D, RBM15, SLC25A12, BBS2, PDZK1IP1, NDUFC2,
RNMT, NDN, ABCA8, LEAP2, YPEL3, RNASE4, YWHAB, CHKA, ITIH3, PTPN12, GTF2H1, LHX2, FXR1, SRSF10, FGR, NUP155, KIF3A, APBB2, CALML4, ABHD3, PCYT1A, SF1, FGF12, UPF3B, COL15A1,
SERPINF2, TPBG, RBM12, TRIO, TLE4, BCKDHB, SRPRA, CLOCK, PIM3, HAO1, DENND1C, TMEM267, ZMIZ2, EPYC, TMEM259, SLC27A6, MED23, INPP5K, EEF1AKMT2, FAM167A, NEMP1, SECTM1, PLEKHA7, PILRB, TAF1A,
BRIX1, ITGAL, INMT, PFN2, FANCA, RPL3, PPP1CA, ALDH9A1, EIF4B, DRD1, RESF1, COBLL1, SORBS3, GHITM, GPR146, LYPD1, SDCCAG8, NDE1, DMRT1, PDZRN3, BAP1, PHF1, CCNDBP1, RBCK1, OLFML1
